monoatomic ion channel complex
Danio rerio, Gene Ontology annotations

A protein complex that spans a membrane and forms a water-filled channel across the phospholipid bilayer allowing selective monoatomic ion transport down its electrochemical gradient.

Identifier: GO:0034702
Parent terms: is a transmembrane transporter complex
Child terms with annotated genes: acetylcholine-gated channel complex (12); ionotropic glutamate receptor complex (37); cation channel complex (120); chloride channel complex (3)
Aspect: cellular component
Evidence codes: IBA biological aspect of ancestor; IDA direct assay

Genes annotated directly (1):
- p2rx4a (purinergic receptor P2X, ligand-gated ion channel, 4a): part of, IDA PMID:22535247

Genes annotated directly: part of, IBA (4):
lrrc8ab, lrrc8c, lrrc8da, si:zfos-323e3.4

Further genes annotated to more specific terms (164):
abcb8 abhd6a abhd6b atp5f1c atp5f1e atp5mf atp5mk cachd1 cacna1aa cacna1ab cacna1ba cacna1bb cacna1c cacna1da cacna1db cacna1ea cacna1eb cacna1fa cacna1fb cacna1g cacna1ha cacna1hb cacna1ia cacna1ib cacna1sa
cacna2d2b cacna2d3a cacnb1 cacnb2a cacnb2b cacnb3a cacnb3b cacng1b cacng2b cacng3b cacng4b cacng5a cacng6b cacng7a cacng8a cacng8b chrna1 chrna10b chrna11 chrna2b chrna4a chrna8 chrnb1l chrnb2 chrnb4
chrnb5a chrne chrng cnga1a cnga3a cnga3b cnga4 cngb3.2 dpp6a dpp6b gria2a gria3b grid1a grid1b grid2 grik1a grik1b grik2 grik3 grik4 grik5 grik6 grin1a grin1b grin2aa
grin2ab grin2ba grin2bb grin2ca grin2cb grin2da grin2db hcn2b hcn3 hcn4 hcn4l kcna10a kcna10b kcna1a kcna1b kcna2a kcna2b kcna3a kcna3b kcna4 kcna5 kcna7 kcnab2b kcnb1 kcnb2a
kcnb2b kcnc1b kcnc3a kcnc3b kcnd1 kcnd2 kcnd3 kcne4 kcnf1b kcng2 kcng3 kcng4a kcng4b kcnh1b kcnh5b kcnip1b kcnip2 kcnip3a kcnip4b kcnmb3 kcnq1.1 kcnq1.2 kcnq2a kcnq2b kcnq3
kcnv1 kcnv2a kcnv2b mcu micu1 micu2 pkd2 ryr1b s100p scn12aa scn1lab scn3b scn4aa scn4ab scn8aa scn8ab shisa9a shisa9b si:ch211-140m22.7 si:ch211-251b21.1 si:ch211-264f5.8 si:ch73-334d15.4 si:dkey-21c1.4 si:dkey-22n8.3 si:dkey-283b1.7
si:dkey-43k4.5 si:rp71-39b20.4 smdt1a smdt1b stac3 trpc2a trpc3 trpc4b trpc5a trpc6b ttyh1 ttyh2 ttyh3a vwc2l
